OTP (orthopedia homeobox)
Homo sapiens, ChEA3 tissue library, other lower GI

Content: genes co-expressed with the factor in samples of this tissue

Co-expressed genes (300):
AGGF1P9, GAPDHP57, DMAC1P1, YR211F11.2, OR2A12, BCRP6, RP11-359P18.7, PRM2, RP5-961K14.1, RP13-266I11.1, RPL21P71, KYNUP2, RP3-329A5.1, BTBD16, RP11-561N12.1, RP11-466G12.2, NANOGP9, AC104131.1, CTAGE11P, RP11-447H19.1, RP11-296O14.2, POM121L4P, RPS7P8, SCGB1A1, KRT8P19,
RP11-29H23.7, LIPJ, RP11-812I20.2, IGHV1-24, ZBTB8OSP1, RP11-356O24.1, GUCY2GP, NUFIP1P1, RP11-598P20.5, HSPA8P1, PPP1R12BP1, PTMAP8, IGKV2D-30, RPS7P4, ATP5F1AP7, AC138649.1, AP000343.1, RPSAP8, ZNF736P9Y, KRT8P47, REXO1L1P, IGLV7-46, REC114, RPL9P29, BGLAP,
RPS20P23, RP11-718B12.5, RGS9BP, ASTL, PRR18, HSP90AA2P, RP1-228P16.1, AP000281.1, PMS2P9, ATP5PDP2, RPL35P3, RP11-250H24.6, RP3-340B19.5, AC104532.2, SOCS5P5, PTPRT, UPF3AP1, RP13-130D24.1, RP3-477M7.5, CFAP52, METTL15P1, TNNC1, AGBL4, RP11-690D19.1, CIBAR2,
ZNF815P, WFDC3, FAM107A, RP3-468K18.5, C10orf95, AMY2A, C11orf16, RP11-507K13.4, RAMACL, RP4-791K14.2, MZB1, ITPRID1, GUCA1B, FDPSP3, SPAG4, C22orf31, ZNF474, GOLGA8IP, IGKV4-1, SUPT16HP1, RP11-1074O12.1, RXRG, SPAG11A, TEKT4, DND1P1,
RP11-522B15.1, AC002310.17, AC009963.5, WASH6P, SPDYE21, RP11-3L10.3, RPL7AP15, KRT5, RPL7P6, WDR87, KCNH3, NKPD1, RP11-34P1.1, RPS19P3, HMGN2P4, KRT8P41, RASGEF1A, DNAI3, RP11-794P6.2, RP11-486A14.1, RP11-553N16.1, ODAD2, RP11-1072C15.1, ODAPH, MT3,
LRRC61, ZNF321P, CD300LG, HTATSF1P1, SPEF1, RP13-585F24.1, MLF1, SLC25A1P5, TDRD5, LPAR3, SCNN1G, TRPC5OS, RP11-379K17.9, EIF4A1P13, RASSF10, SETP5, CTD-2207O23.3, CTB-50E14.5, FYB2, FANCD2, TUBA4B, AKAP14, EPB42, ARSK, TEKT1,
CCDC187, KRT18P5, ANKRD66, GOLGA6L10, NUDT18, TRIM74, AC074141.1, RP11-578F21.3, KIAA0319L, MSMP, AC097359.2, STOML3, CIMIP1, TEKT2, TOB2P1, FAAHP1, TBC1D3B, RP11-152F13.13, ZBED2, CTD-3214H19.4, NANOGNB, MTCYBP19, RP11-100N21.1, RP11-98J23.1, FANK1,
CNGA4, CCDC89, COX20P1, RP3-509L4.3, CROCC2, RPL12P13, PEAK3, CIMAP3, PCSK4, BAIAP2, RSPH9, MS4A8, RPS3AP43, NANOS3, AC006014.8, DHRS9, C1orf87, TDRD1, KAZALD1, SHISA8, CRACDL, PABPC1L2A, VWA3B, GRM1, LRRC37A5P,
FAM81B, LRRC23, DRC1, CHRNA6, RPL23AP43, SART3, PITPNM3, FOLR1, CAPSL, ANGEL1, RNF8, RP11-174O3.3, MORN5, CCN3, SULT2B1, ACOX3, C9orf50, AC007279.2, ZFYVE19, DAW1, MAPK4, DRC11, CELF5, RP11-161H23.10, KIF4B,
ECEL1, CTD-2545G14.7, RP11-64K7.1, CCDC33, RPL7AP33, RNF5P1, HSP90AA6P, DAPL1, AMDHD1, ERICH5, CFAP161, AADACP1, KRABD2, TTC41P, IGHV3-11, CFAP107, RSPH14, DYNLT2B, FAM181A, RP11-166B2.1, RSPH1, SMIM1, RP11-133N21.7, PPFIA4, WNT7A,
CFAP95, SPAG1, CFAP144, RPL36A-HNRNPH2, ARSJ, CFAP299, RP11-61N20.3, RPS2P6, MOGAT1, FBXW9, SLC7A13, HOATZ, AC068533.7, LRRC46, FBXO40, ZNF606, GP1BA, CALML4, HMGXB4, MORN2, TSHR, QRSL1, TNNI3, C11orf65, SPMIP6,
GMEB2, AC004985.12, THAP12P2, DRC10, ACTR3B, FAM180A, CIMIP2B, TRAF3IP2, PACRG, SYCE3, RASGRF1, RPH3A, SPAG8, RP11-1415C14.4, GSTA9P, AADACL4, DNALI1, CFAP53, RP11-332O19.2, EFNA3, SRGAP3, SPA17, VSTM2L, HYAL1, RP11-22B23.1
